# MAFENIDE

Organism: Homo sapiens
Source: DGIdb

Targets (4):
- G6PD (glucose-6-phosphate dehydrogenase): FDA, PharmGKB
- CA12 (carbonic anhydrase 12): TTD
- CA2 (carbonic anhydrase 2): TTD
- CA6 (carbonic anhydrase 6): TTD
